transmitting tissue development
Arabidopsis thaliana, Gene Ontology annotations

The process whose specific outcome is the progression of the transmitting tract over time, from its formation to the mature structure. The transmitting tissue is the tissue in the style of a carpel through which the pollen tube grows; it connects the stigma and the inside of ovary.

Identifier: GO:0010500
Parent terms: is a gynoecium development
Aspect: biological process
Evidence codes: IBA biological aspect of ancestor; IGI genetic interaction; IMP mutant phenotype

Genes annotated directly (5):
- HEC1 (basic helix-loop-helix (bHLH) DNA-binding superfamily protein): acts upstream of or within, IGI with HEC2 PMID:17855426 | involved in, IBA
- HEC2 (basic helix-loop-helix (bHLH) DNA-binding superfamily protein): acts upstream of or within, IGI with HEC3, HEC1 PMID:17855426 | involved in, IBA
- HEC3 (basic helix-loop-helix (bHLH) DNA-binding superfamily protein): acts upstream of or within, IGI with HEC1 PMID:17855426 | involved in, IBA
- IND (basic helix-loop-helix (bHLH) DNA-binding superfamily protein): involved in, IBA
- NTT (C2H2-type zinc finger family protein): acts upstream of or within, IMP PMID:17600712
